# synaptic membrane adhesion (GO:0099560)

Organism: Homo sapiens
Source: miEAA, GO Annotations indirect mature

microRNAs (246):
hsa-miR-204-5p, hsa-miR-548aq-5p, hsa-miR-6081, hsa-miR-574-5p, hsa-miR-362-3p, hsa-miR-1260b, hsa-miR-4795-5p, hsa-miR-7106-5p, hsa-miR-6885-5p, hsa-miR-1273h-5p, hsa-miR-608, hsa-miR-548ab, hsa-miR-3163, hsa-miR-935, hsa-miR-4525, hsa-miR-509-3-5p, hsa-miR-7977, hsa-miR-548aj-3p, hsa-miR-328-5p, hsa-miR-4447, hsa-miR-425-3p, hsa-miR-192-5p, hsa-miR-891b, hsa-miR-7703, hsa-miR-4791,
hsa-miR-122-5p, hsa-miR-744-5p, hsa-miR-548au-5p, hsa-miR-619-3p, hsa-miR-548ar-3p, hsa-miR-24-3p, hsa-miR-3177-5p, hsa-miR-455-3p, hsa-miR-4504, hsa-miR-2467-3p, hsa-miR-3680-3p, hsa-miR-335-5p, hsa-miR-585-3p, hsa-miR-486-3p, hsa-miR-504-3p, hsa-miR-6847-3p, hsa-miR-548an, hsa-miR-7851-3p, hsa-miR-4470, hsa-miR-129-5p, hsa-miR-3613-5p, hsa-miR-221-3p, hsa-miR-200c-3p, hsa-miR-4484, hsa-miR-548ap-5p,
hsa-miR-298, hsa-miR-548aq-3p, hsa-miR-5583-3p, hsa-miR-548ak, hsa-miR-7110-5p, hsa-miR-548i, hsa-miR-548o-3p, hsa-miR-6778-5p, hsa-miR-6799-5p, hsa-miR-503-5p, hsa-miR-548as-5p, hsa-miR-1910-3p, hsa-miR-141-3p, hsa-miR-190a-3p, hsa-miR-5010-5p, hsa-miR-548c-5p, hsa-miR-1268a, hsa-miR-411-5p, hsa-miR-1229-3p, hsa-miR-424-5p, hsa-miR-4676-5p, hsa-miR-6883-5p, hsa-miR-548f-3p, hsa-miR-548d-5p, hsa-miR-548au-3p,
hsa-miR-548p, hsa-miR-8064, hsa-miR-548ar-5p, hsa-miR-6736-3p, hsa-miR-7111-5p, hsa-miR-98-5p, hsa-miR-548j-3p, hsa-miR-4287, hsa-miR-548x-3p, hsa-miR-6867-5p, hsa-miR-8063, hsa-miR-6832-3p, hsa-miR-381-3p, hsa-miR-182-5p, hsa-miR-646, hsa-miR-6858-3p, hsa-miR-30b-3p, hsa-miR-195-5p, hsa-miR-4662a-5p, hsa-miR-4665-5p, hsa-miR-4530, hsa-let-7c-3p, hsa-miR-542-3p, hsa-miR-215-5p, hsa-miR-325,
hsa-miR-557, hsa-miR-548av-3p, hsa-miR-4524a-5p, hsa-miR-4679, hsa-miR-142-3p, hsa-miR-6780a-5p, hsa-miR-6850-3p, hsa-miR-24-1-5p, hsa-miR-3175, hsa-miR-3714, hsa-miR-6867-3p, hsa-miR-548h-5p, hsa-miR-6499-3p, hsa-miR-487a-3p, hsa-miR-6752-5p, hsa-miR-509-5p, hsa-miR-3689b-3p, hsa-miR-3924, hsa-miR-1-3p, hsa-miR-15b-5p, hsa-miR-20a-5p, hsa-miR-6827-3p, hsa-miR-429, hsa-miR-6768-3p, hsa-miR-6785-5p,
hsa-miR-3201, hsa-miR-25-5p, hsa-miR-6086, hsa-miR-8076, hsa-miR-548am-3p, hsa-miR-6885-3p, hsa-miR-5011-5p, hsa-miR-575, hsa-miR-4730, hsa-miR-5193, hsa-miR-548y, hsa-miR-6779-5p, hsa-miR-548bb-5p, hsa-miR-329-3p, hsa-miR-6514-5p, hsa-miR-507, hsa-miR-6838-5p, hsa-miR-1296-3p, hsa-miR-4284, hsa-miR-4418, hsa-miR-135a-5p, hsa-miR-3065-3p, hsa-miR-6516-5p, hsa-miR-548am-5p, hsa-miR-1914-5p,
hsa-miR-6511a-5p, hsa-miR-15a-5p, hsa-miR-548o-5p, hsa-miR-3190-3p, hsa-miR-559, hsa-miR-628-3p, hsa-miR-4660, hsa-miR-3689a-3p, hsa-miR-497-5p, hsa-miR-1246, hsa-miR-26b-5p, hsa-miR-200a-3p, hsa-miR-6514-3p, hsa-miR-7106-3p, hsa-miR-6870-5p, hsa-miR-377-5p, hsa-miR-6803-3p, hsa-miR-4685-3p, hsa-miR-6771-3p, hsa-miR-4651, hsa-miR-548ah-3p, hsa-miR-16-5p, hsa-miR-2054, hsa-miR-6895-3p, hsa-miR-450b-5p,
hsa-miR-5688, hsa-miR-5003-3p, hsa-miR-6865-3p, hsa-miR-4787-5p, hsa-let-7a-2-3p, hsa-miR-374b-3p, hsa-miR-4667-3p, hsa-miR-4802-5p, hsa-miR-15b-3p, hsa-miR-200b-3p, hsa-miR-340-5p, hsa-miR-8485, hsa-miR-548az-3p, hsa-miR-149-3p, hsa-miR-3130-3p, hsa-miR-548ad-5p, hsa-miR-4728-5p, hsa-miR-1275, hsa-miR-211-5p, hsa-miR-1233-5p, hsa-miR-340-3p, hsa-miR-548j-5p, hsa-miR-548a-5p, hsa-miR-6845-3p, hsa-miR-627-3p,
hsa-miR-548a-3p, hsa-miR-1268b, hsa-miR-302f, hsa-miR-17-3p, hsa-miR-548w, hsa-miR-4325, hsa-miR-4257, hsa-miR-939-3p, hsa-miR-4684-5p, hsa-miR-4486, hsa-miR-5698, hsa-miR-4723-5p, hsa-miR-125a-3p, hsa-miR-4655-3p, hsa-miR-548ae-5p, hsa-miR-539-3p, hsa-miR-4677-3p, hsa-miR-3157-5p, hsa-miR-6842-5p, hsa-miR-124-3p, hsa-miR-767-5p, hsa-miR-6811-3p, hsa-miR-2115-5p, hsa-miR-4691-3p, hsa-miR-4472,
hsa-miR-211-3p, hsa-miR-6878-5p, hsa-miR-548e-3p, hsa-miR-3689c, hsa-miR-625-5p, hsa-miR-658, hsa-miR-548ay-5p, hsa-miR-377-3p, hsa-miR-495-3p, hsa-miR-548ae-3p, hsa-miR-4524b-5p, hsa-miR-7113-3p, hsa-miR-4469, hsa-miR-493-5p, hsa-miR-5197-5p, hsa-miR-548b-5p, hsa-let-7g-3p, hsa-miR-4537, hsa-miR-4468, hsa-miR-214-5p, hsa-miR-219b-3p
